Transcription factor: AT1G69570 (part 2 of 3)
Species: Arabidopsis thaliana
Database: AGRIS AtRegNet

DAP-seq targets, PMID 27203113, continued:
RING, AT3G24700, AT2G28085, AT3G33082, AT2G44430, AT2G16881, GDU4, AT1G11160, AT1G69080, AT3G45160, AT3G32910, AT1G74510, AT2G06845, AT5G33624, AT1G71360, AT3G16330, AT4G13263, OMT1, AT5G09461, AT3G25700, AT3G44160, MIR395e, G6PD2, GATA1, RTFL8,
HSP70, AT4G05497, AT1G64760, AT1G76800, AT4G29650, BEN1, AT1G02660, RAC10, AT2G18162, AT1G56020, AT2G12640, PEN1, IQD30, MSS3, AT3G16070, AT3G60800, MIR157a, PIP2;8, AT2G03570, AT3G52900, CLE16, UGT78D3, AT3G43690, AT2G38255, AT1G71695,
AT4G39870, AT3G28280, AT5G64690, AT3G16280, AT5G34867, MIR159b, AT2G15325, AT4G19670, AT3G10915, AT1G70505, AT2G19460, AT5G49170, ROPGEF9, AT5G28280, AT1G43030, AT4G34770, PTR6, GIF3, AT5G58390, AT5G27902, AT3G10750, AT5G50012, AT3G20730, M17, GTA2,
AT5G23910, AT3G04410, AT1G37070, MYB22, DREB26, AT4G31740, IDD12, SRP3, TIC, AT3G29680, UGT71C3, AT2G41225, AT3G03150, AT4G39672, ASHH1, AT1G19560, AT5G59360, AT2G31141, AGP7, AT5G08075, OZF2, AT2G18910, THO1, AT3G17270, AT2G04010,
PGP1, AT4G28300, AT1G59630, AT1G80510, AT1G57550, WRKY14, AT3G11500, AT3G58800, AT4G06670, AT3G41979, BBX18, WRKY75, AT5G18610, CMT2, PUB12, AT5G44565, AT5G22530, NPY3, AT3G42850, AT2G39851, PP2CA, AT4G26940, AT3G43780, TET5, AT4G31115,
CAX7, AT1G42420, AT4G20040, AT5G56310, AT1G31210, NCED3, SK8, AT1G13380, MYB29, U1A, NAC080, AT5G58300, IRX15-L, AT3G23420, AT4G07940, STN7, AT5G56570, AT1G73770, CIL, NAC036, AT4G26660, AT5G18590, AT3G48230, MYB59, AT5G36275,
AT3G02290, AT5G26620, AT4G08910, AS2, AT4G05095, CMPG1, AT5G40300, PEX6, ILA, AT3G61111, AT3G56870, AT5G42635, AT5G26800, FMA, AT4G03926, AT1G53430, SAG20, AT5G45350, AT1G49050, AT3G45480, AT1G75900, COPT3, EME1B, BRH1, AT3G33109,
AT4G09313, AT1G67700, AT3G59660, WRKY20, SCC3, AT3G62070, AT1G10890, AT4G13580, AT3G26910, AT1G49930, AT3G27140, XBCP3, CPD, SUE4, AT2G06985, AT5G26220, QUL2, CLE22, AT2G40120, AT5G41180, AT1G49560, eEF-1Bb1, AT5G28897, AT3G30841, B160,
AT5G40620, AT3G19550, ZPR4, AT2G41745, AT3G42047, AT2G19090, AT3G04960, AT4G32670, PHYB, AT1G61240, AT2G01970, AT2G36835, RR20, MGT5, AT1G73020, EXO70F1, AT2G18196, AT5G10350, AT1G27570, AT5G27530, NAC050, LURP1, MIR156c, IDD1, AT2G07042,
SNF4, AT3G51057, AT1G60160, AT1G50660, AT3G44090, FAP2, AT5G43535, AT2G15720, AT3G32393, AT5G44770, AT5G39090, AT1G70400, BGLU19, AT1G01073, AT1G17340, AT4G30170, AT5G61330, AT1G69572, CAM8, AT1G04985, WRI4, AT5G38975, AT1G51200, AT2G42040, AT1G57700,
AT5G49900, AT1G51810, AT1G56418, UMAMIT1, JMJ18, AT1G44840, AT2G04770, AT1G61840, AT5G49320, AT4G05595, PPC3, WRKY21, AT2G03933, AT1G11170, AT3G49520, AT4G04960, RHF2A, AT3G30837, AT4G24060, SAG101, AT3G43490, AT3G15120, AT4G07950, AT1G29950, AT4G16150,
AT4G30400, AT5G35601, UCN, AT1G65810, PAP1, AT3G50350, AT5G24600, AT2G05230, AT3G06125, AT3G09980, AT5G13560, OFP9, AT5G30390, AT1G49475, AT5G53960, AT1G16960, HD2C, ABCI9, PUB29, AP2, AT2G38240, AT3G04850, ACS6, AT3G23760, SCPL19,
HDG7, AT1G48900, SMZ, AT3G04903, AT3G57030, AT4G18900, COBL7, CDS5, AT2G18780, DSI-1VOC, AT5G03830, AT3G46240, FBH2, AT4G39160, MKS1, RGD3, TRM20, AT4G18380, AT1G12380, WRKY47, TFIIB, BBX14, AT2G16180, OFP1, AT2G27240,
AT3G57710, DES1, AT1G05140, CYP94D2, AT5G50010, TGA6, AT3G32400, LAX3, AT1G75890, AT2G28510, AT3G44093, FQR1, AT1G74440, AT1G07990, AT1G25240, AT2G37035, AT4G17780, GOS12, ATFP8, AT5G39230, SNOR77, AT1G36260, HB21, SIGC, AT4G09660,
ROPGEF3, EXPA10, AT4G02930, CYP707A3, LCR13, ABCG11, IQD13, AT2G23790, AT3G50520, AT5G15950, BZIP27, BTS, AT2G24205, AT5G40155, AT3G52360, AT3G27040, AIRP2, AT1G26610, AT2G07240, AT3G05980, MIR168a, AT3G51130, AT3G45252, AT5G13250, AT5G50860,
AT4G18450, AT5G06330, LCR57, AT4G08820, MIR839, AT2G25920, AT5G52882, AGL33, PHYA, AT1G06880, AT2G20170, AT3G30247, AT3G62080, AT5G01445, TRM26, AT2G40310, MGT7, AT5G45190, AT5G40690, MUB1, AT2G23690, AT1G36700, AT2G40110, AT5G30490, ROPGEF2,
MIR845a, AT4G26990, AT3G42120, AT1G24212, OVA1, ATL4H, AT3G11760, AT1G19160, AT2G04250, AT1G06930, TPS5, AT3G32180, NAC100, BGAL2, AT1G55360, FANCM, AT3G52990, AT1G09580, AT5G48660, AT4G03290, AT1G30960, AT5G33280, PDLP7, AT2G19582, AT2G43150,
SQP2, AT1G18070, AT1G43300, AT1G23390, PPC4, BRG1, AT2G22070, VPS34, AT1G33740, AT2G10020, AT5G59740, YUC3, NAC047, AT3G44800, AT3G44940, AT4G04390, AT2G25070, WRKY35, AT1G70120, AT3G01310, AT2G14206, SULTR4;1, IQD22, AT2G23360, AT1G78480,
AT2G47390, AT5G43755, GSR2, AT1G22180, GATA12, TGG1, WAK3, GBF4, mSFC1, AT4G14900, AT5G04210, AT5G20810, RGF5, AT4G14320, WAVE2, GSTU12, AT3G59590, SAP130a, AT3G30455, AT4G37095, DL1C, AT4G39190, AT3G59680, AT3G19470, AT2G12770,
AT4G14345, DPB, AT2G23720, MAPKKK17, AT1G48290, AT1G22600, AGL18, AT2G05050, AT3G22240, AT4G24290, AT5G59000, AT1G66510, BBX30, AT2G16860, AT4G17100, AT3G12950, AT5G04880, AT5G47510, SULTR2;1, AT3G27325, TPS2, AT2G07270, PMAT1, AT5G03430, AT5G51920,
MIR166a, IDD11, AT2G19940, SHS1, NAC038, AT1G56210, MYB68, AT4G35070, SFR6, AT2G37478, AT5G24155, AT3G25727, AT3G31940, AT3G30391, AT5G28145, AT5G56840, AT4G15720, AT5G26790, AT-P4H-1, AT5G57123, AT1G45207, OCT5, AT1G46552, BRG3, AT1G33070,
AT1G62520, CYP709B1, AT4G36850, GMI1, DFC, AT1G68552, AT2G45220, AT1G77910, CKS, AT5G32594, PDF1B, bZIP52, AT2G19320, AT3G44783, AT1G22700, AT2G47960, WRKY65, AT5G52740, UMAMIT8, AT1G26773, AT3G62820, AT1G68500, AT1G65032, GUT1, SAMTL,
AT5G45275, AT3G44704, MLO1, AT4G07967, AT4G32970, AT4G29550, AT3G06660, MAPKKK6, CID4, AT2G19200, AT5G42370, AT3G07180, ATB' DELTA, AT2G22270, UMAMIT21, GATL10, AT4G38790, AT1G71828, AT4G15390, AT3G28600, AT3G62422, AT1G68400, AT1G11175, AT3G52710, AT1G34575,
AT2G24420, AT2G10530, AT1G67720, AT5G58370, AT1G64290, AT4G21020, AT5G62420, AT2G05760, GA3OX4, AT1G28740, CYCD4;2, AT3G29105, CRF4, ZAT11, AT3G22520, AT2G44670, PRR2, NADP-ME3, AT2G39000, PARP1, LBD15, AT1G44160, AT5G16680, MEF20, TRM14,
AT1G76190, ABCC5, AT3G29633, Erv1, AT4G17990, CSLA02, AT5G21090, AT5G02580, AT1G33785, CYP710A4, AT3G24929, RAP2.4, AT5G37220, AT1G50970, AT1G68970, AT4G28840, PIP1C, AT5G55830, AT4G08593, AT3G43722, AT3G58770, DAF1, AT5G22160, WR3, AT2G02430,
AT2G21510, AT2G13410, AT5G59662, PEN3, AT5G01290, GA3OX1, AT2G11165, TAF15, CDF3, SWC2, AT4G00130, PP2-A14, MIR405b, AT5G28850, AT4G01130, AT3G43623, PDIL1-5, AT1G64870, AT5G58610, MLO12, AT2G39320, CID11, MAN7, HB20, UMAMIT25,
AN3, AT1G80831, AT1G69760, AT4G11120, AT2G09960, PK1B, AT3G29120, AT1G26850, ALDH3H1, AT4G10490, IMK2, SULTR1;1, CRF3, BON1, AT5G44910, AT2G13900, AT5G64342, AT3G46585, HAC4, AT1G15090, AT2G40081, AT5G57730, MYB6, XPO1B, AT5G10278,
EXO84B, AT2G07420, HON5, AT3G21970, AT4G13210, RRS1, AT3G57785, AT2G17540, AT3G42660, AT3G43833, AT5G34871, PUP4, AT5G50805, AT1G54410, AT4G38760, AT1G51172, AT5G22390, AT3G28940, HMA3, AT5G41960, AT5G42360, ABCB6, CAND1, GILT, AT3G42255,
AT1G75394, AT3G54390, AT4G34220, AT2G44830, AT4G15980, DUF8, AT2G41330, AT1G54700, AT5G62910, HVA22D, ATL9, SUR1, AT3G30390, AT1G24733, LpxB, AT5G29890, ARAC9, GID1B, AT4G08869, GT72B1, GLTP3, AT2G43945, AT1G31940, AT1G62863, PGIP1,
AT1G72720, FP3, AT1G42852, AT5G12900, RTFL18, ATM, AT2G12083, AT3G01325, KUF1, AT1G12180, AT5G49470, AT5G38230, URH1, MYB86, AT1G62305, AT2G22482, EHD2, GAE6, AT5G25290, AT3G56480, FUS3, AT5G05365, AT2G01130, RHA3B, AT5G63168,
LOL1, AT2G15440, AT4G35985, AT1G61180, MPK1, AT4G14380, AT2G05360, CYTC-2, AT4G22485, AT5G40316, LAX1, AT1G63295, AST56, FIP1, AT2G30060, AT3G63006, AT1G04171, AT5G49280, AT1G25230, AT5G10890, MEE66, CXE5, MIR394b, GUS2, IDL5,
MEE62, AT1G62900, AT2G02200, AT4G36520, FLA17, AT1G38550, AT3G03770, AT5G50011, AT2G11880, ABCB28, SUT4, TKPR2, AT1G42520, AT1G04290, AT1G49260, AT3G48745, AT5G53592, EXT3, PI4K GAMMA 7, AT2G46890, AT1G23074, AT5G46730, PHYE, APO1, AT5G39471,
AT1G21090, HAG2, AT1G52710, WRKY32, AT4G18650, LCR36, AT1G50140, AT2G05025, AT3G48550, AT1G26290, AT1G33817, AT5G37250, EDA24, CHLI2, BSK2, PME38, AT3G42792, GA20OX3, PHO1;H1, AT5G37478, AT1G47340, AT5G25280, AT1G18090, HB5, AT5G22920,
AGL34, AT1G42440, ABCG24, AT3G49307, CYP76C6, AT5G48610, AT3G59765, CESA9, AVP1, BGAL16, REM22, ORTHL, AT4G33380, AT5G17900, AT2G06770, ABCD1, AT5G01890, AT3G05540, AT1G42650, MYB14, alpha-ADR, UCP2, ERF12, AT1G53039, SPL4,
AT1G62050, AT4G37180, AT5G27860, PHB7, AT5G22970, OFP6, RABG3E, AT2G30700, DWF1, AT5G09876, GATL2, AT5G55650, AT2G24230, AT1G15190, CIPK26, ATM1, TCP3, RALFL13, NRT2.4, APR1, JRG21, PID, AT3G24110, AT1G68430, AT1G09200,
AT5G67290, ICS2, AT2G24615, AT1G67510, AXR1, AT3G61690, AT4G16830, AT1G47655, DSEL, AT5G22720, AT1G48210, AT5G40720, SRF7, AT4G14980, AT5G38980, AT3G17340, TET9, RHD1, AT5G15845, GRF8, TT16, AT2G09880, AT3G45248, XERICO, AT3G54925,
BRM, KUP11, MIR393b, AT3G06410, RH39, AT1G08315, NRT2:1, AT3G13990, TOC34, MLO9, EXPA14, ETO1, TPS04, AT4G16610, EIF4A1, PAD3, AT3G44605, AT5G18540, AT1G16760, AT2G26270, LCR31, AT1G64235, PA2, CYCD3;1, BZO2H3,
NFU3, AT2G33510, AT2G19210, AT5G24205, BT1, AT3G50940, AT2G15012, CM1, AT5G52750, AT4G25790, AT1G65481, AT1G50390, CYP71B12, AT1G68490, AT1G51802, NADP-ME2, AT2G12450, AT3G46480, RAP2.6, AT3G59430, AT4G12370, pde194, AT4G18340, SPL, AT3G11405,
OBP2, AT2G28200, ECT3, AT4G30990, DGR1, SNAP33, Tudor2, UBC31, AT3G42148, AT2G06822, AT3G24420, AT4G00160, AT5G59470, AT3G32980, AT1G70360, CSD2, AT1G12930, AT4G35240, AT2G13380, ACT7, ACR4, UBP23, GH3.17, AT3G29792, AT1G02080,
AT5G64710, IQD5, PMEPCRA, SKS1, KAC2, DHDPS1, GALS3, AT4G16770, PLT2, AT3G47250, EPF2, AT2G40360, AT2G37220, LD, BRL1, GRV2, AT1G76580, AT3G14205, AT3G47800, G18E, MYB113, AT1G35330, AT3G15300, AT1G69860, AT1G77145,
BARS1, AT1G06149, AT2G27950, AT4G20310, AT2G16730, CPK14, AT5G28894, AT4G32820, AT5G03600, RGL2, AT5G65260, AT5G42570, AT1G10020, AT1G70220, CKS1, ZPR3, AT4G30250, AT3G54630, UVR8, AT3G04920, NAC2, RR3, AL7, AT1G64730, AT3G13910,
AT2G41890, AT1G21530, CYCB2;2, TRN2, IDL3, MAP2B, AT2G13706, AT3G24150, AT2G16050, AT4G22770, AT2G01700, AT2G34186, AT1G52600, SCRL23, AT1G21670, AT5G64220, AT1G20910, CNGC8, AT3G17740, AT2G21300, PUT2, AT4G37550, AT5G32678, UKL3, KCS12,
AT3G32391, TLP11, MIR418, AGD13, AT1G73820, APY2, AT5G48200, AAP1, AT5G46530, CKX6, KNAT7, AT2G37480, AT5G23027, AT1G66450, AT5G50150, AT2G18193, FRB1, AT4G37660, AT3G44440, ARR7, AT5G28642, HDG3, AT2G01900, AT4G06571, AT4G28080,
AT3G48980, AT1G32520, WOX11, AT3G16180, GXM3, AT4G38030, AT1G31072, AT5G43210, AT1G80000, AT4G38410, AT5G47170, LTPG2, AT1G57840, AT5G17980, NAC061, AT1G33300, AT4G23930, AT1G44740, AT4G12520, AT1G76110, IRT3, AT5G06610, AT1G10820, AT5G03230, AT2G15800,
NRT2.6, AT4G06477, AT5G29030, BGLU29, AT3G07890, AT2G16560, AT1G58110, EIN4, AT4G10220, AT1G55210, SHA, MBR2, Hop1, ATCHX1, AT3G44400, AT1G18470, AT4G14820, AT1G16630, VLN2, QRT3, AT2G11870, AT3G11250, AT5G53020, AT1G29190, AT3G13594,
AT5G40710, ASA1, MAPR3, AT3G33069, AT1G17430, DREB2B, AT1G14518, AT1G43997, MYR1, AT5G56544, STRS2, ELF4-L3, AT5G50020, AT2G10970, BZS1, mtLPD2, AT1G05894, FAS2, AT2G41790, AT1G30820, CALS1, AT1G31990, ABCG3, AT4G22440, LSH5,
UGT72E2, U3D, AT2G31460, AT1G16520, AT1G75400, FAD3, AT4G23870, AT3G25030, AT3G43352, AT5G33427, AT4G33590, NAT7, PEPC1, UMAMIT11, AT5G03330, AT3G61947, HSFA6B, AT4G17720, AT3G21410, AT3G56275, AT2G17050, CID9, ATHB13, AT5G24190, AT2G10120,
AT2G14510, AT1G77840, AT1G58265, GPAT5, AT4G04290, PECT1, ARI5, GAS41, AT5G64855, AT5G41750, AT1G12050, MTA, PLC9, AT3G13000, AT1G07650, PLE, AT1G33100, AT5G45720, SON1, PSL4, IDD14, GSL09, AT3G13225, AT3G14430, NAC014,
AT5G39770, MIR396b, AT4G05170, AT5G04860, AT2G31930, AT5G47950, XTH7, bHLH38, AT1G22230, AT3G51720, SRF2, AT2G10300, AT3G30230, CYCD3;2, AT1G63010, TFL2, TPS7, NLA, AT4G15242, AT2G40620, NKS1, EMB3108, MIR167a, AT4G07540, LCR47,
AT5G66440, ALIS1, AT1G25550, AT2G13463, AT1G27900, AT2G32310, AT2G25760, AT5G50130, AT3G32904, AT1G69480, KASI, AT1G26680, AT1G74630, BRXL4, ENT4, PLA-I{gamma}1, AT5G51770, AT5G11325, BEH3, KRP6, MIR866, AT1G26798, AT3G18430, AT5G62820, BG_PPAP,
AT1G77460, AT5G56880, AT1G29357, AT5G47150, AT1G06475, AT2G03110, AT4G16750, ANK, AT3G43572, AT1G15760, AT1G20540, AT2G16420, HK5, AT3G43880, AT5G42930, WRKY59, ARF9, AT1G35333, AT2G37440, AT1G08165, AT2G44000, AT3G43625, AT3G27290, AT4G15160, AT5G14370,
RPS17, AT3G60450, AT4G37570, AT4G22758, AT5G34431, AT5G62080, AT5G36090, EBS, AT2G32520, AT1G31250, AT5G40540, AT5G01210, AT5G67000, AT3G47120, AAT, PYL6, AT1G70380, AT5G46874, AT5G39493, ALE1, ArRABA1h, PAP17, AT5G57126, AT3G47270, PP2-A7,
RLP38, AT2G40440, HL, PLP8, AT5G61490, AT3G32036, AT1G34750, PIN3, GPX8, AT1G77765, AT4G32475, AT4G14390, NF-YA9, AT1G55390, AT5G56220, AT2G18630, GulLO4, IAA18, AT1G35200, AT1G34904, RHS19, AT4G30040, AT3G60080, AT2G28140, AT4G03813,
AT2G32710, PNG1, GPK1, AT5G56830, AT1G29620, AAE15, AT1G33530, AT2G19310, MYA2, AT4G08876, AT1G33607, AT2G30890, AT1G69570, AT4G13245, AT2G06080, AT4G20320, AT2G25185, TTN8, AT2G42470, AT3G63020, BBD1, RKP, SGT1A, NIK2, AT1G33440,
AT1G30350, AT2G12646, RAD23D, ckl5, RUP2, ICK3, MAF4, AT1G78010, XTH29, EMB1444, CYP98A9, AT4G35987, AT4G15970, AT4G15270, AT3G55860, AT1G55750, PCL1, AT3G15040, AT3G56890, AT4G32620, AT1G34250, HB32, AT3G07500, CDC20.4, AT5G06180,
AT2G19060, CXE17, AT2G06660, AT1G64850, AT1G30200, AT5G25170, CPL3, AT1G53560, NIP4;2, AT2G10550, AT1G56390, NUDX15, PDIL5-3, PDF2.5, AT3G07340, CLC-C, AT2G05540, CRY3, AT3G06330, AT5G36960, AT1G22490, AT1G24210, AT5G53500, LTP, AT1G25500,
AT1G31850, AT4G01455, AT3G22232, TPS1, JAZ10, AT-HSFB2B, AT3G15740, AT1G49800, NP3, AT2G34585, AT3G21080, PDE345, AtPOT1a, AT1G77750, ATRER1C1, AT3G46360, AT1G48590, CSLA10, SNF7.2, PUB9, AT3G14120, AT2G35155, CBSX5, AT5G48680, LOX3,
AT1G73630, GEX1, ATK4, TCP20, AT1G23340, AT1G48750, AT2G02880, AT2G11030, AT5G55508, AT2G10557, AT2G24950, GLR2.7, AT1G32720, AT4G07841, AT3G52527, AT4G08072, GA2OX8, AT3G20640, AT5G23460, AT2G28080, RTFL21, OFP12, AT4G12950, AT5G27220, AT2G28870,
WES1, AT1G70550, AT2G32190, AT1G80360, AT3G25200, AT3G23930, AT3G43524, VHA-A3, CYP79C2, SPDS1, AT3G56230, AT5G59790, AT4G33150, AT1G27250, NAC075, AT2G05560, WRKY7, AT5G59050, AT1G25320, AT5G12043, AT1G62250, VIT1, AT4G24860, TOM3, VGDH2,
AT1G51175, AT3G13670, ELF3, AT5G13181, TSA1, AT3G07760, CB5-B, CTEXP, AT3G06620, AT3G44274, AT2G45340, AT5G41620, SADHU5-2, BAS1, AT3G42542, AT1G35535, AT4G15650, FPF1, PI, BCAT4, DGK2, AT5G22150, AT5G48515, AT2G16670, LTP12,
AT2G42550, AT4G07515, UFO, AT4G06537, MYB51, AT1G26730, FLP, AT4G08967, AT3G07274, AT1G36406, AGD2, BGLU6, AT3G43740, AT4G25870, AT3G11930, MIR161, MENG, AT3G22530, AT4G06752, OS9, ALPHA-VPE, SLAH4, AT1G35900, emb2734, AT5G44306,
AT1G05710, AT3G22421, AT4G01350, AT1G43387, SSL1, AGP22, OFP7, EXO70D1, AT5G37790, AT1G14048, AGL46, ML2, AT3G03341, AT3G43715, AT3G32160, AT5G02330, AT1G57777, AT5G34849, AT2G25120, AT5G48630, MSL6, AT1G68950, AT4G03920, AT5G37476, AT2G30740,
GH9B6, AT1G30430, AT1G44020, AT2G18570, AT3G16800, PHB, AT2G20650, AT4G30970, XIH, PERK12, AT1G77150, AT5G35912, AFB5, AT5G17650, AT5G01200, AT1G55840, AT4G11680, LBD4, AT2G19572, AT5G18550, AT1G27008, AT5G37200, AT5G17847, AT1G13370, AT5G53486,
AT5G22780, NAC046, AT2G02650, ABCC4, RBL2, Toc90, PP2C52, AT5G25410, AT2G12461, AT5G17730, FT, LPPbeta, AT1G11960, SUC5, AT1G51970, AT3G44230, AT4G35270, MPK10, bZIP44, AT1G80220, AT5G44578, AT5G35470, AIF1, AT2G41820, AT5G12410,
FNR2, FRS3, BCAT-1, PUB18, AT4G12432, AT1G50570, Tic20-IV, AT5G35910, AT1G17345, PRE5, AT1G77885, AT3G16220, AT2G21220, AT2G04305, HSFB4, UMAMIT45, SKOR, AT2G25030, AT3G57470, AT1G75480, AT1G75800, HB-3, KINESIN-13A, TRM31, AT3G25580,
AT1G68230, PKT3, ASL1, AT5G29560, AT3G22810, NIMIN1, CCT, AT2G09860, AT3G22968, EXPA17, AT4G17565, AT5G17270, AT4G31360, AT3G44820, AT3G26470, AT1G48610, SP1L2, AT4G29930, AT5G57625, AT1G63820, AT4G00940, YAB2, AT1G69170, TOE3, AT1G69910,
MYB73, AT1G75620, AT5G35732, CYCB1;4, CHR11, AT1G32928, AT5G64190, AT4G00305, AT1G78060, AT1G32190, AT1G28400, BCA6, AT5G02540, AT1G28190, scpl46, AT3G56930, AT1G75460, AT4G05260, RPF3, CDPK1, AT3G29618, AT3G29260, AT5G38200, AT1G69990, AT5G51880,
AT1G55700, AT1G61890, AT2G03640, AT1G05640, AT2G36355, WOX14, AT4G34750, GSTU5, AT5G35580, AT1G32110, AT1G75970, GATA3, AT4G28811, AT2G36570, AT2G44940, RFC1, AT3G54070, AT1G13310, UMAMIT14, LCR67, RPS2, AT5G43790, LCR, AT5G09780, AT1G04790,
MSBP1, AT3G62890, AT5G03310, AT1G05675, AT4G05370, AT3G61670, MES14, DI21, FTSH12, ERF53, MEMB11, AT1G58410, HEMA3, AT3G47210, AT2G22690, AT1G35745, NIP2;1, AT1G42740, AT2G36724, AT1G75730, AT3G01660, NOL, MYB92, AT3G15980, AT1G43675,
bHLH121, AT5G48970, PHT3;3, GATL5, AT1G24350, AT4G19880, AT5G53420, AT4G01090, NUDT20, AT3G32970, AT1G79740, PP2-B4, AT4G08800, AT1G62301, AT3G20365, WAKL10, ORC5, AT5G62960, AT1G66720, AT1G36020, AT1G78170, AT5G01030, AT3G23160, AT5G37240, AT1G24388,
AT2G35360, AT3G29050, AT1G80200, CYCA2;3, AT3G59670, AT3G27410, AT1G21835, AT3G05620, FIM1, CDF1, HB-7, EMB1241, AT1G27180, B ALPHA, AT4G21910, AT3G14360, MYB87, AT2G39782, AT3G23300, AT3G42090, AT1G38416, AT2G47500, RR2, UMAMIT35, AT3G63340,
CYP72C1, AT4G13600, AT2G05920, AT2G14840, AT3G43170, AT3G28840, HCF208, AT4G03030, AT5G63220, UBP1A, AT4G16650, IQD24, AT3G14780, AT3G60490, ECA2, AT4G37510, AT2G27505, BCAT7, ANAC026, MYB20, AT2G16592, AT1G72690, AT2G25790, AT4G07825, ARF20,
CYP705A13, AT5G14410, UBC30, DME, AT3G42553, AT4G03460, AT2G30960, AT1G54955, AT5G36925, MBF1C, AT4G39600, APS2, AT3G28923, AT1G15860, AT2G31490, TCP16, AT3G04470, AT5G17850, AT5G56260, At17.1, AIL6, CPR1, AT3G46720, AT5G59390, AT2G05985,
AT2G45090, AT2G26695, AT3G30718, AT1G78890, AT3G54830, AT5G26090, Hsp81.4, AT3G44000, RLP46, AT5G01365, AT1G06890, ABS2, IPK1, AT4G12820, AT3G18560, AT1G77640, AT4G27480, LACS3, LOG3, ABCB13, AT5G49870, AT5G10110, AT3G28611, AT1G13940, AT3G30345,
AT4G02340, cdc2cAt, AT3G02242, BBX13, MYB43, AT1G53980, AT1G02490, AT1G64625, AT1G79470, AT5G63060, AT3G61700, AOP2, AT3G06480, ER, PDCB1, AT1G24560, AT2G36140, AT2G29020, TTL1, AT3G11960, FLC, AT5G51260, AT2G41130, AT2G24560, AT1G67120,
AT5G38096, AT5G40060, AT3G29774, AT1G24650, AT4G08860, AT1G56500, SIB1, AT5G06380, AT2G22620, AT5G08390, AT1G28280, PRS, CYP78A5, AT5G09460, AT3G55665, PIF7, AT1G49110, PUB17, AT3G30400, emb1187, BRI1, AT2G16240, AT5G35735, TOC120, AT5G47400,
ABCB25, AT5G66650, AT3G06270, AT3G16560, AT5G41100, RHA2B, AT1G52415, NAC005, AT5G59210, GLN1.3, HLL, PATL1, AT4G20970, PTL, Tic32-IVa, NIK3, bZIP16, AT2G16870, GH9B1, CALS5, NHX1, AT2G38610, AT5G63180, AT5G10570, AT1G12630,
NAC053, AT4G16180, AT5G44450, STP6, CBL2, AT3G22910, AT3G31450, SEOR1, AT2G19440, DEG6, RKF1, BAC2, AT1G50760, AT1G03440, AT4G18260, MIR407, AT2G04070, SUVR5, SOB3, LCR68, AT5G47928, AT1G06340, AT1G26761, AT1G34740, AT1G63870,
AT5G49465, AT4G08872, AT4G11030, MFDX2, J2, PBL1, PLL3, AT1G28310, AT1G59790, MIR862, AGL79, AT4G32360, ABCG22, AT1G43624, SYP112, BRL2, CYP715A1, AT5G65220, AT2G17990, AT3G07870, ARF12, EGL3, AT3G09080, AT5G20700, AT4G08690,
AT1G70944, UBP15, APRR6, AT5G47050, SNOR105, MES12, AT5G28300, MGH3, AT3G07450, AT5G12950, MEE3, AT3G27480, ATCSA-1, CB5-C, AT1G49470, KTF1, AT1G70280, MYB17, AT2G03370, AT4G06636, AAE13, AT2G28710, AT2G28660, HAK5, CYP86C2,
FRS4, AT5G13370, AT2G38970, GRF2, WPP2, CXE12, AT1G77932, CYP714A2, AT5G46710, UBQ10, DAG2, HB51, AT5G57060, AT5G02930, AT2G28810, AT5G28535, AT5G56920, UBP18, CLE42, AT1G07550, AT3G59570, ORP4C, PQL3, AFH1, AT1G56610,
LOV1, AT4G13266, AT4G37022, ABCF1, TPS11, EMB1467, FAF1, AL6, ESD4, AT2G17920, AT5G49215, AT5G44080, AT3G33080, SMO2-1, BAM1, TRP1, AT1G68820, AT1G72570, MYBC1, AT1G20760, TRM24, MIR399a, AT3G17560, PPCK1, AT1G51300,
AT2G03810, AT5G17840, AT1G43000, QWRF4, AT3G11880, HA3, AT4G14470, AT5G57010, AT2G23780, AT3G30250, AT5G28487, AT2G19290, AT3G58060, ROPGEF13, AT2G43880, ATB BETA, AT2G30320, AT1G11700, AT1G45223, IPT2, IPT1, AT4G02540, HCF106, AT2G03240, HMGB6,
GLR3.6, LOG4, AT5G28176, AT2G18220, AT1G49610, RHB1A, AT1G74410, AT5G50780, AT4G03950, AT5G65180, YUC5, AT2G03650, AT2G02490, EXPB1, AT3G20898, AT1G26790, AT3G52740, DGK5, STOP1, AT3G28270, AT5G24840, AT4G11400, AT5G10290, COL9, AT1G18000,
AT1G55960, UMAMIT31, RSH2, LTI78, DAG1, MYB111, AT3G29639, AT2G33490, FRU, RLP56, KLCR2, AT4G07675, AT1G21560, AT5G27930, AT5G34847, NPGR2, AT2G13363, AT1G59780, PHO2, AT5G55530, AT3G48185, CER7, AT1G01500, AT4G33070, AT3G10260,
AT5G35339, AT4G04957, AT2G01990, MEE21, BBX12, RTFL10, SETH6, AT5G39250, AT1G58010, NOV, AT3G03670, AT3G07120, PHL1, AT2G07510, AT3G15480, MIR173, AT5G61100, AT5G12890, AT5G36080, AGL82, AT1G69790, AT1G17150, AT1G77610, ATTPS6, BBX8
